# congenital disorder of glycosylation type IIj

Organism: Drosophila melanogaster
Source: Alliance of Genome Resources disease annotations
Evidence codes: IEA electronic annotation

A congenital disorder of glycosylation type II that has material basis in an autosomal recessive mutation of the COG4 gene on chromosome 16q22.1.

Associated genes (2):
- Ctns (Cystinosin): implicated via orthology, IEA based on ERS1 (Sce)
- Cog4 (Component of oligomeric golgi complex 4): implicated via orthology, IEA based on COG4 (Hsa)

Identifier: DOID:0070262
Synonyms: carbohydrate deficient glycoprotein syndrome type IIj; CDG2J; CDG IIj; CDGIIj; CDG syndrome type IIj; COG4-CDG
Parent terms: is a congenital disorder of glycosylation type II; is a autosomal recessive disease
